# Neuralgia, Atypical

Organism: Homo sapiens
Source: DisGeNET, all sources
Class: Disease or Syndrome

Score 0.3 or more (16):
AGER, CACNA2D1, CYP17A1, GFRA1, GRM5, HMGB1, HTR2C, NTRK1, OPRM1, PRKG1, SCN9A, SCN10A, TAC1, TNF, CXCR4, GAL

UMLS: C0234247
